Disease: Brugada syndrome 5
Species: Xenopus tropicalis
Database: Alliance of Genome Resources disease annotations
Description: A Brugada syndrome that has material basis in heterozygous mutation in the SCN1B gene on chromosome 19q13.
Identifier: DOID:0110222
Synonyms: BRGDA5
Parent terms: is a Brugada syndrome
Evidence codes: IEA electronic annotation

Associated genes (1):
- scn1b (sodium channel, voltage gated, type I beta subunit): implicated via orthology, IEA based on SCN1B (Hsa)
